# histone methyltransferase activity

Organism: Canis lupus familiaris
Source: Gene Ontology annotations
Aspect: molecular function
Evidence codes: IBA biological aspect of ancestor; IEA electronic annotation

Catalysis of the reaction: S-adenosyl-L-methionine + histone = S-adenosyl-L-homocysteine + methyl-histone. Histone methylation generally occurs on either an arginine or a lysine residue.

Genes annotated directly (1):
- SETMAR (SET domain without mariner transposase fusion): enables, IEA; IBA

Genes annotated directly: enables, IEA (26):
- SMYD2 (SET and MYND domain containing 2)
- LOC609469 (histone-arginine methyltransferase CARM1-like)
- PRDM8 (PR/SET domain 8)
- SUV39H1 (SUV39H1 histone lysine methyltransferase)
- SETD7 (SET domain containing 7, histone lysine methyltransferase)
- SMYD3 (SET and MYND domain containing 3)
- SETDB2 (SET domain bifurcated histone lysine methyltransferase 2)
- SETDB1 (SET domain bifurcated histone lysine methyltransferase 1)
- PRDM6 (PR/SET domain 6)
- EZH1 (enhancer of zeste 1 polycomb repressive complex 2 subunit)
- A0A8I3P325
- ASH1L (ASH1 like histone lysine methyltransferase)
- PRMT3 (protein arginine methyltransferase 3)
- EZH2 (enhancer of zeste 2 polycomb repressive complex 2 subunit)
- SETD4 (SET domain containing 4)
- SETD2 (SET domain containing 2, histone lysine methyltransferase)
- NSD1 (nuclear receptor binding SET domain protein 1)
- SUV39H2 (SUV39H2 histone lysine methyltransferase)
- DOT1L (DOT1 like histone lysine methyltransferase)
- NSD2 (nuclear receptor binding SET domain protein 2)
- EHMT1 (euchromatic histone lysine methyltransferase 1)
- EHMT2 (euchromatic histone lysine methyltransferase 2)
- PRDM2 (PR/SET domain 2)
- NSD3 (nuclear receptor binding SET domain protein 3)
- PRMT2 (protein arginine methyltransferase 2)
- CARM1 (coactivator associated arginine methyltransferase 1)

Genes annotated directly: enables, IBA; IEA (5):
PRMT9, PRMT7, PRMT8, PRMT6, PRMT1

Further genes annotated to more specific terms (23):
SETD1B KMT5B PRMT5 SETD1A SETBP1 FBL FBLL1 KMT5C SETD3 A0A8I3NED1 KMT2B ZNF467 SMYD1 LOC100686099 KMT2D METTL23 PRDM16 JARID2 TP53BP1 SETD5 SMYD5 KMT2A KDM6B

Identifier: GO:0042054
Synonyms: histone methylase activity; histone N-methyltransferase activity
Parent terms: is a protein methyltransferase activity; is a histone modifying activity
Child terms with annotated genes: histone H1 methyltransferase activity (1); histone H3 methyltransferase activity (41); histone H4 methyltransferase activity (12); histone H2A methyltransferase activity (3)
